argininosuccinic aciduria
Homo sapiens, Rat Genome Database disease ontology annotations

An amino acid metabolic disorder that involves the accumulation of argininosuccinic acid (ASA) in the blood and urine.

Identifier: DOID:14755
Synonyms: arginino succinase deficiencies; Argininosuccinase Deficiency; arginino succinase deficiency; Argininosuccinate Acidemia; Argininosuccinate Acidemias; Argininosuccinate Lyase Deficiencies
Parent terms: is a urea cycle disorder
Evidence codes: EXP inferred from experiment; IAGP association of genotype and phenotype; IEP expression pattern; ISS sequence or structural similarity

Genes annotated directly (2):
- ASL (argininosuccinate lyase): EXP from CTD PMID:3106853; IAGP from ClinVar; IAGP from OMIM; 30 more
- POC1A (POC1 centriolar protein A): IAGP from ClinVar PMID:25741868
